ATOH8 (atonal bHLH transcription factor 8)
Homo sapiens, ChEA3 tissue library, muscle

Content: genes co-expressed with the factor in samples of this tissue

Co-expressed genes (300):
MYF5, ID1, IL21R, AK5, ANKRD28, ARHGEF28, ABHD5, MIOS, CD59, BCAR3, BIRC2, NPTX2, ATP2B1, MAP3K5, HTRA1, PGF, ITGA10, DKK1, DUSP10, TGFBI, SSTR5, TWIST1, ANXA2, CAVIN2, AC009237.17,
AC009238.7, TIPE3, KRT8P14, MET, PCDH9, SLC35D1, MUSK, DSEL, KIF13B, MLPH, ID3, HHIPL2, MYEOV, SLC31A2, STK17B, MPP4, CD63, NOG, GSR, HSD3B7, CCBE1, PTGER2, DNAJB4, ALDH1A1, ALDH3B1,
TMEFF2, FERMT3, CAV1, SARDH, STC2, PKM, CD109, RTL10, CATSPER1, AC009237.16, ADAM9, TLX2, HAS1, IFITM10, TGFBR2, RP11-564D11.3, MT1E, LSP1, MYOD1, NT5E, BCL2L1, TMSB10, VIM, EPS8, PLCB3,
SLC44A1, LRRC17, DEPDC7, CTD-2372A4.1, TMTC1, ESPNL, GCNT1, CPPED1, TRBV8-2, C1GALT1, ERRFI1, ANXA2P2, COPS8, FAM3C2P, TMEM171, ANXA5, OLFML3, NIBAN2, SIX2, ITPR3, CPNE7, EVC2, IQGAP1, PORCN, RASA3,
LCE3D, ZPLD1, AC009238.8, MME, AL022397.1, GLE1, RP11-753G20.2, S100A6, UNC93B1, CAPG, LMO3, LMNA, ARHGEF18, ADCY7, ARHGAP22, CGB3, SRGN, KBTBD11, HPS6, DUSP4, SMIM3, ERGIC1, PTGFR, DAAM2, ARHGAP24,
MYBL1, TCAF2P1, CDK15, PRKD1, CGB8, TBC1D19, CTB-60B18.15, MT1L, ASAP2, STXBP5, ARHGAP18, ADRA2C, KRT81, FMN2, RP11-361F15.5, TRBV7-3, DBH, ZHX3, RRAS2, TNS3, LYPD6B, GAS1, ALOX15B, TMEM86A, OR10J3,
MAN2A1, CCND1, TNFRSF6B, SCARB2, ELOVL3, HLA-A, WDR81, GBE1, PLEKHA6, NRXN2, PGM2L1, ELL2, FKBP5, ZNFX1, KAZALD1, UHMK1, STAT2, EBF3, TGFBRAP1, GALNT5, CUZD1, LHB, MCF2, PHC2, SOAT1,
TRPV2, IRS2, CHRNA9, HAS2, WASHC4, IER5, GLIS1, RP11-529A4.4, FPR1, BLK, COMT, SMARCD2, DPYD, EPG5, ERFE, PIK3CD, EVC, HOXC13, OXSR1, MPG, OR10J7P, NNMT, ASB5, SUMF2, APOA5,
FAM24B, FMN1, LGALS1, CDKN2C, CAV2, UHRF2, CH17-140K24.5, TLR4, SEMA7A, PTPN22, SIK1, ADAM17, CD82, TMBIM1, KRTAP1-5, PLCG2, PCDHB8, TPRA1, HMGA1P7, TUT7, TMT1B, NF2, CD68, ZMYND8, HLA-E,
VAMP8, KNL1, ITGBL1, HNRNPLP1, MIPEP, PDGFC, RP11-502M1.1, EXOC1, NCEH1, RP11-295K3.1, S100A5, DUSP23, NQO1, HMOX1, MVP, CCDC89, GGCX, ABCC4, HMMR, PLEKHB2, OR10J4, SPC24, RUNX2, COL25A1, CTB-60B18.10,
RP11-70K10.2, AC097711.1, JADE2, RP11-248C1.4, PTGER4, CDC42EP3, ARMCX1, H2BC4, DNER, HOXB7, CC2D1B, PDLIM4, AOX1, TSC22D3, SEPTIN14P12, SLC44A2, OR10J8P, PON2, CDKN2A, SIPA1L3, RP11-481L19.2, ALPL, CDK4, P4HA2, PARP4,
TRADD, ZBTB38, LPXN, LMAN2, KATNBL1P3, TBC1D2, RP11-12A2.1, PCDHB7, SLC38A4, ZSCAN20, GUK1, FOXO3, RP1-95L4.4, PTPRU, RP11-686D22.3, AC007253.1, CRIM1, CHST3, ZNF646, RCN3, JAGN1, MSI2, TRBV12-4, OR10J9P, RP11-298A10.1
